# Chemical-induced asthma

Organism: Homo sapiens
Source: DisGeNET, all sources
Class: Disease or Syndrome

Score below 0.1, mostly text-mined (8):
AGER CAV1 CTNNB1 HMGB1 MOK STAT5A STAT5B TSLP

UMLS: C0684913
